KRT33A (Homo sapiens): relations recorded in curated interaction databases

KRT33A interacts with CDC20 (IntAct/BioGRID) [PMID 17353931]; CFTR (IntAct/BioGRID) [PMID 26618866]; DDX24 (BioGRID) [PMID 35864588]; DNPEP (IntAct/BioGRID) [PMID 17353931]; EPS15 (IntAct) [PMID 19380743]; FHIP1A (IntAct) [PMID 34882091]; GRB2 (IntAct) [PMID 19380743]; HNF1A (BIND) [PMID 14988562]; HNRNPA1 (BioGRID) [PMID 25324306]; NLRP7 (BioGRID) [PMID 33838681]; PRPF8 (BioGRID) [PMID 28515276].